# wd40

Organism: Homo sapiens
Source: Harmonizome dataset GeneRIF Biological Term Annotations
Set type: biological term
Association: gene-biological term associations from literature-supported statements describing functions of genes
Measurement: association by literature curation

Genes (27):
- AAAS (aladin WD repeat nucleoporin)
- APAF1 (apoptotic peptidase activating factor 1)
- ARFGEF1 (ARF guanine nucleotide exchange factor 1)
- BRCA2 (BRCA2 DNA repair associated)
- CCNE1 (cyclin E1)
- CUL4A (cullin 4A)
- CUL4B (cullin 4B)
- DCAF1 (DDB1 and CUL4 associated factor 1)
- DDB1 (damage specific DNA binding protein 1)
- FANCD2 (FA complementation group D2)
- FANCL (FA complementation group L)
- FBXW4 (F-box and WD repeat domain containing 4)
- GBX2 (gastrulation brain homeobox 2)
- KIF21A (kinesin family member 21A)
- KMT2A (lysine methyltransferase 2A)
- LRRK2 (leucine rich repeat kinase 2)
- OTX2 (orthodenticle homeobox 2)
- PALB2 (partner and localizer of BRCA2)
- RACK1 (receptor for activated C kinase 1)
- RAD51C (RAD51 paralog C)
- SFN (stratifin)
- TLE1 (TLE family member 1, transcriptional corepressor)
- TLE4 (TLE family member 4, transcriptional corepressor)
- TP63 (tumor protein p63)
- WDFY2 (WD repeat and FYVE domain containing 2)
- WDFY3 (WD repeat and FYVE domain containing 3)
- WDR1 (WD repeat domain 1)
